# cell communication (GO:0007154)

Organism: Mus musculus
Source: miEAA, GO Annotations indirect mature

microRNAs (25):
mmu-miR-103-3p, mmu-miR-128-3p, mmu-miR-137-3p, mmu-miR-149-5p, mmu-miR-15a-5p, mmu-miR-17-5p, mmu-miR-181a-5p, mmu-miR-19b-3p, mmu-miR-1a-3p, mmu-miR-206-3p, mmu-miR-222-3p, mmu-miR-223-3p, mmu-miR-24-3p, mmu-miR-26a-5p, mmu-miR-301b-3p, mmu-miR-324-3p, mmu-miR-329-3p, mmu-miR-34b-5p, mmu-miR-362-3p, mmu-miR-425-5p, mmu-miR-466i-3p, mmu-miR-541-5p, mmu-miR-758-3p, mmu-miR-7b-5p, mmu-miR-9-5p
